Compound: NERISPIRDINE
Species: Homo sapiens
Database: Probes & Drugs

Targets (41):
- KCNA6 (potassium voltage-gated channel subfamily A member 6): blocker; drug target
- KCNQ5 (potassium voltage-gated channel subfamily Q member 5): blocker; drug target
- KCNH7 (potassium voltage-gated channel subfamily H member 7): blocker; drug target
- KCNA10 (potassium voltage-gated channel subfamily A member 10): blocker; drug target
- KCNQ4 (potassium voltage-gated channel subfamily Q member 4): blocker; drug target
- KCNG2 (potassium voltage-gated channel modifier subfamily G member 2): blocker; drug target
- KCNQ1 (potassium voltage-gated channel subfamily Q member 1): blocker; drug target
- KCNC4 (potassium voltage-gated channel subfamily C member 4): blocker; drug target
- KCNA3 (potassium voltage-gated channel subfamily A member 3): blocker; drug target
- KCNG4 (potassium voltage-gated channel modifier subfamily G member 4): blocker; drug target
- KCNC3 (potassium voltage-gated channel subfamily C member 3): blocker; drug target
- KCND3 (potassium voltage-gated channel subfamily D member 3): blocker; drug target
- KCNH3 (potassium voltage-gated channel subfamily H member 3): blocker; drug target
- KCNA1 (potassium voltage-gated channel subfamily A member 1): blocker; drug target
- KCNV2 (potassium voltage-gated channel modifier subfamily V member 2): blocker; drug target
- KCNS1 (potassium voltage-gated channel modifier subfamily S member 1): blocker; drug target
- KCNA4 (potassium voltage-gated channel subfamily A member 4): blocker; drug target
- KCNA2 (potassium voltage-gated channel subfamily A member 2): blocker; drug target
- KCNH1 (potassium voltage-gated channel subfamily H member 1): blocker; drug target
- KCNG1 (potassium voltage-gated channel modifier subfamily G member 1): blocker; drug target
- KCNH5 (potassium voltage-gated channel subfamily H member 5): blocker; drug target
- KCND2 (potassium voltage-gated channel subfamily D member 2): blocker; drug target
- KCNQ3 (potassium voltage-gated channel subfamily Q member 3): blocker; drug target
- KCNQ2 (potassium voltage-gated channel subfamily Q member 2): blocker; drug target
- KCNH6 (potassium voltage-gated channel subfamily H member 6): blocker; drug target
- KCNC1 (potassium voltage-gated channel subfamily C member 1): blocker; drug target
- KCNB1 (potassium voltage-gated channel subfamily B member 1): blocker; drug target
- KCNS2 (potassium voltage-gated channel modifier subfamily S member 2): blocker; drug target
- KCNH8 (potassium voltage-gated channel subfamily H member 8): blocker; drug target
- KCNF1 (potassium voltage-gated channel modifier subfamily F member 1): blocker; drug target
- KCNG3 (potassium voltage-gated channel modifier subfamily G member 3): blocker; drug target
- KCNH2 (potassium voltage-gated channel subfamily H member 2): blocker; drug target
- KCNC2 (potassium voltage-gated channel subfamily C member 2): blocker; drug target
- SCN11A (sodium voltage-gated channel alpha subunit 11): blocker
- KCNA7 (potassium voltage-gated channel subfamily A member 7): blocker; drug target
- KCND1 (potassium voltage-gated channel subfamily D member 1): blocker; drug target
- KCNB2 (potassium voltage-gated channel subfamily B member 2): blocker; drug target
- KCNH4 (potassium voltage-gated channel subfamily H member 4): blocker; drug target
- KCNS3 (potassium voltage-gated channel modifier subfamily S member 3): blocker; drug target
- KCNV1 (potassium voltage-gated channel modifier subfamily V member 1): blocker; drug target
- KCNA5 (potassium voltage-gated channel subfamily A member 5): blocker; drug target
